GO term: secondary active p-aminobenzoyl-glutamate transmembrane transporter activity
Species: Escherichia coli K-12
Database: Gene Ontology annotations
Description: Enables the transfer of p-aminobenzoyl-glutamate from one side of a membrane to the other, up its concentration gradient. The transporter binds the solute and undergoes a series of conformational changes. Transport works equally well in either direction and is driven by a chemiosmotic source of energy. Secondary active transporters include symporters and antiporters. p-aminobenzoyl-glutamate is the anion of p-aminobenzoyl-glutamic acid.
Identifier: GO:0015558
Parent terms: is a dicarboxylic acid transmembrane transporter activity; is a secondary active transmembrane transporter activity; is a dipeptide transmembrane transporter activity; is a modified amino acid transmembrane transporter activity
Aspect: molecular function
Evidence codes: IBA biological aspect of ancestor; IEA electronic annotation; IMP mutant phenotype

Genes annotated directly (1):
- abgT (p-aminobenzoyl glutamate:H(+) symporter): enables, IMP PMID:17307853; IMP PMID:9829935; IEA; IBA
